SNAPC4 (small nuclear RNA activating complex polypeptide 4)
Homo sapiens, ChEA3, ReMap ChIP-seq library

Content: genes near the strongest ChIP-seq peaks of the factor, merged over experiments

Putative targets (1450):
MT-TG, MT-ND3, MT-TR, MT-ND4L, MT-CO3, MT-ND4, MT-ATP6, MT-ATP8, MT-TK, MT-TH, MT-TS2, MT-TL2, MT-CO2, MT-ND5, MT-TD, MT-TS1, MT-CO1, MT-TY, MT-TC, MT-TN, MT-TA, MT-TW, MT-ND2, MT-TM, MT-TQ,
MT-TI, MT-ND1, MT-TL1, MT-ND6, MT-TE, MT-CYB, MT-RNR2, MT-TV, MT-RNR1, MT-TF, MT-TT, MT-TP, LINC01348, RNY3, OR14A2, RNY1, GHET1, CFAP298, IFNAR1, RNU4-1, RNU4-2, RNU5E-4P, RNU5E-1, OR6F1, BPNT1,
IARS2, RNU1-108P, F11R, PARP16, RNU5A-1, RNU5B-1, RNU5D-1, RNU5F-1, FBXL19, FBXL19-AS1, SNORD118, VAMP2, ZBTB32, OR14K1, SNHG1, SNORD25, SNORD26, SNORD27, SNORD28, SNORD30, SNORD22, SLC3A2, WDR74, RNU2-2, MIR6738,
RNU6-1311P, RXFP4, RNU1-52P, SEC24A, RNY4, SAR1B, TMEM107, RNVU1-34, MAP3K21, PSMB2, RNU7-170P, SIRT4, SP8, PSMD9, WDR26, PER1, CNIH3, TAS1R1, LRP4-AS1, CKAP5, ZBTB48, NOL9, KIF2C, NVL, CNIH4,
SNORA14B, SNORA24B, MIR3192, DZANK1, RBBP9, POLR3F, TIPE1, KHDC4, TOMM20, ACTA1, RN7SKP276, PRSS38, STX5, OR1C1, KIAA2013, SLC25A27, TDRD6, CYP39A1, CTF1, WNT9A, MIR5008, BCL7C, CFAP251, LINC01713, MIR762,
KMT2B, PCDHAC2, ORAI3, EDEM2, PROCR, THG1L, PCDHAC1, RNU6-1088P, RB1CC1, ADCY7, OR6K3, OR6K2, PKNOX1, PIH1D1, SLC17A7, ALDH16A1, TSTD1, PTPRS, FLT3LG, THOC5, SLC30A1, CFAP126, TEX14, RNU2-4P, MIR6883,
RAD51C, BORCS6, MIR4519, MIR762HG, LINC00910, UPK1A-AS1, BRI3, SUDS3, SMARCC1, EYA3, RNVU1-6, CD70, GNMT, ORMDL1, CCDC43, GSTA4, ZNF552, HSPA9, GABPB2, DPH6-DT, DPH6, ANAPC16, CACFD1, SPTBN4, RNU6-1,
ERCC1, GOSR2, LDAF1, CEP70, METTL25, AEN, ACBD3, BORA, RNU6ATAC, RNVU1-22, SNORD13, RNU7-1, PARP2, NANP, ZNF337, GTF2F1, PSMD1, NMD3, KIAA0825, RPPH1, ZNF75A, UBR2, RIPK2, EMC1, MIR3177,
RNU2-63P, BTAF1, PASK, HADHA, RNU6-2, VTI1B, MRTO4, NUP85, MED16, RNU5A-8P, RNVU1-21, LINC00265, HNRNPM, STAM, QTRT1, AFF4, CCDC107, RNU6-8, TSNAX, TSNAX-DISC1, STAM-DT, TECPR1, PSMD12, ATP6V1C1, RPS29,
RNU4ATAC, ZNF33A, CACTIN, MZT1, RNVU1-2, CHRM3, NFU1, POLDIP3, TAF1A-AS1, MFN1, RNU12, DPYSL3, GARNL3, C16orf46, TBC1D31, STMN1, DUSP12, AZI2, RPS27, RNU6-9, WDR43, RNU5E-6P, ZUP1, RNU11, TNS4,
AIM2, THAP5, SCUBE2, SNHG17, PALMD, PRRC2C, ZCWPW2, LACC1, DHX57, PRR19, FSD1L, TIMM17A, SEC22B, TTC14, COG6, PFDN1, MAP2K6, GTF2F2, DENND6A, PPP2R3C, ZNF821, RARS1, HM13, MRPL54, TMEM231,
MORN2, TTI2, ZNF354A, CAAP1, CDC23, CDC42SE1, THEM6, MLKL, ZNF337-AS1, CCDC66, STARD9, OR14I1, ZNF335, CANX, LDAH, RBBP5, XTBD1, TMEM259, ARL6, GET1, TSEN15, CCDC59, GALK2, PNPLA8, EIF2B3,
PRRC1, TAF1A, COPS2, UGGT2, LINC01278, THEM4, PMS1, TARS2, ID1, PXMP4, ANKRD13C, RINT1, CCDC122, PACS2, ATP6V1E1, ATP5MG, HEATR5A, CFAP52, ZNF441, BLOC1S6, DNAJC11, AMN1, VWA3B, DHX35, DENND6A-DT,
LINC01719, SNX21, SNORA16B, ANAPC7, BCL2L13, DERL1, STX8, PELP1, REXO2, IL1RAP, MEAF6, LTN1, MTRES1, LRR1, ANKRD13C-DT, NAXE, MYG1, SLF1, DNAJB9, PLOD1, WDFY1, DESI2, OR2G6, LINC00506, RIPPLY2,
GREM2, NLRP3, PPP1R12B, MESP2, ATP5MC1, TNNC2, ATP6V1G1, TEX30, MRGPRD, EBLN3P, RBM45, IREB2, MIR3917, GFM1, RILPL1, PSKH1, NDC1, URB1-DT, TIGD7, FH, RRM2B, LINC02897, CRTAP, DAP3, EBAG9,
ZSCAN29, H2BW1, ASNS, LMLN, CD46, BLVRB, HECTD1, ORC2, TDRKH-AS1, DMAC2L, ZNF585B, RPS6KB1, PRORP, EI24, MAP2K7, AP1M1, JRKL, ZNF622, SEC23B, DISC1, C5orf15, DRC9, ELAC2, MIR6077, TAB1,
USP54, URB1, ATP8A1, UTP3, CNPY2, CCDC82, LAMP1, BABAM2, ADSS2, TUBD1, MSC, PPP1R7, ELL, RBKS, B3GALNT1, MORC3, PRMT2, LINC01012, YY1AP1, TRAF2, NEGR1, RCC1L, FBXL4, SLC35E4, WDTC1,
TSPYL1, AFTPH, TBC1D15, ALDH9A1, IDH1-AS1, L2HGDH, ARHGAP9, UBR5-DT, TCP10L, ZNF383, FBXO34, TOX2, FAM234A, NAGLU, NTAQ1, SMYD3, C12orf57, DDIAS, PTPRU, RN7SKP49, PNPLA6, SOX13, NELFB, RNA5S17, FAM24A,
PRDM8, COP1, SLC12A2, IPMK, SLC6A6, TAF5L, REEP5, CERK, S100A6, MIR6790, TTC3, FBLIM1, PIGP, FJX1, CD6, FAM124B, RNA5SP18, LRSAM1, URB2, PODXL2, TDRKH, SH2D3A, ATAD2, RPL12, DNAH3,
YY1, APBA3, SYNCRIP, ASCC1, SNORA71D, GMFG, SAMD4B, ATAD2B, LINC01825, PAFAH1B3, HECTD4, MYBL1, RNA5SP128, RNU6-7, LINC02038, SLC12A2-DT, UBXN2A, HADHB, CD22, RAP2B, LYPD8, RXFP1, TLE4, MIR215, ACTR8,
MIR3193, DAG1, IP6K2, LINC00184, MTRNR2L1, COL5A3, CLEC20A, FOXB1, DLK2, ZBTB10, MIR548O, SHCBP1L, RNU6ATAC3P, OR14C36, MDN1, CISD1, RNU4-20P, CBY3, PROSER2, RCOR3, MIR194-1, SFXN1, SLC6A15, TUBGCP4, TEX50,
SP1, RNU6-991P, PCDHGA1, RN7SL155P, RN7SKP4, FOS, STPG3-AS1, SOAT2, NAPG, PTPN6, CATSPERE, RNU6-731P, NTN5, RNU2-17P, OR2L8, PAPPA, ACSBG2, RNA5S16, RN7SL100P, MIR3908, RNA5SP130, NEU2, DZIP1, KRT6A, TAOK3,
MIR3159, MIR5707, LINC01400, PLVAP, ANP32E, PXN, EGLN1, CCR4, RNVU1-1, SNORA65, FAM47E-STBD1, TMEM230, RNA5SP474, LINC00524, N4BP2L1, LINC01999, LINC02274, CPA6, RNU7-56P, MIR6885, MIR4479, MIR1271, MIR4477A, KIF26B, CARINH,
RAB13, ANKRD61, RDH8, TNFSF14, LINC01022, MIR4662B, SHISA7, PFDN5, STPG3, ASCL2, MIA3, ZNF587B, RN7SL596P, SYCP3, RN7SL380P, H3-4, RNU6-1156P, SH2B2, LINC01476, CNN2, RNU1-151P, LINC01322, TAF12-DT, RNU6-1205P, RNA5S15,
CAVIN2, TLR9, TAF12, GATA4, SNORA71C, KCTD5, LINC01655, LINC01173, MEFV, LINC00921, ZNF263, DISC1FP1, ATF3, GRP, LUC7L, USE1, CSNK1D, TMEM269, IFTAP, SAA2, RNA5SP483, SAA2-SAA4, RNU6-206P, MTRNR2L11, CYB5R4,
TM4SF18, SLC4A1AP, ASB6, RNA5SP333, PLXNA1, TNNI1, VAV1, LINC00336, DDHD2, RNA5SP364, PSD2-AS1, VESTAR, MECR, CBLC, S100A5, SUPT7L, SETD1A, ARRB2, RNU6-911P, PUM1, CAPN5, RCN3, OPTC, ARL10, RNF19B,
LAG3, FAM111A, ITIH2, RNU6-1026P, PCNA, DENND1A, ULBP2, CNBD2, CDS2, RFC4, FAM111A-DT, UBE2T, GFY, JCHAIN, SIT1, LINC00229, RNU6-268P, RNA5SP116, KIF7, FBXO28, USF1, TAF7, OR10J5, KLHL26, MYO5C,
GLRX2, PTH2, PTPRN2, RN7SL496P, PLA2G2D, RNA5S14, LIN7B, ZNF669, BRPF1, CD4, SLC25A34-AS1, GPR161, WNT3A, SNORA71A, FAM53A, PLIN3, CALCR, RNA5SP530, SNX33, RHOQ, FCRL1, MED27, CCDC80, CIMIP2A, SNX8,
AMZ1, MIR4305, CD247, BBOX1, LINC00963, CDC73, ESYT2, OR10Z1, FBXW11, EIF3B, SUSD2, IGFBP6, RNU6-403P, C17orf75, RNA5SP124, MIR632, ZNF782, ZNF207, IMP3, NRN1L, RNU6-851P, GNGT1, RNU1-2, LMOD1, PRR29-AS1,
UBTD2, GM2A, RNU6-778P, RAX2, MIR7-2, SNORA80E, MIR1250, ATP6V1E2, MIR939, MESP1, RNU6-1109P, RAG2, OR2M4, RN7SL775P, RNA5S13, CCDC200, SNORA71B, ZPLD1, LINC00396, PPM1N, SNORA68B, EIF1, GCGR, GPATCH4, PUS7,
RNA5SP112, CCNB1IP1, KIAA1191, RNA5SP44, LDHA, RN7SL477P, MIR150, RPL13A, SNORD32A, SNORD33, SNORD34, SNORD35A, RPS11, SNORD35B, FCGRT, GABARAPL2, TOR3A, ASPN, SPINDOC, RNU4ATAC5P, RN7SL783P, PCDHGA2, NHP2, MCOLN1, OGG1,
C21orf91, RPL35A, PRR29, PLCD4, KCTD3, FOSB, NAV2-AS1, PITPNC1, FKBP4, OR2T4, RNA5SP71, DNAL1, NARF-IT1, CMAS, TMEM145, RNU6-1031P, NPY5R, PCDH12, SLC16A7, MIR7850, LINC00824, ABHD12B, ALPI, TMSB10, TBC1D16,
CD72, SNHG11, SELENOK, RN7SL296P, LINC02043, LAMB2, IDH1, ADCK5, LINC01974, RNU6-481P, SAA1, CRACR2A, RNU1-130P, ZNF341, ICAM2, RNU6-576P, PRELP, CAPNS1, SRD5A1, BTBD19, RPL9, LINC02039, MBD3, TTC24, PIKFYVE,
NSUN2, OR6K6, TEX35, LIAS, MLF2, RN7SKP9, PGBD2, RNA5SP334, SCAND1, MIR4504, HIVEP2, RNU6-909P, RNA5S12, RAET1G, NPY1R, SLC6A2, LSM11, VPS33A, CCDC40, CASP8AP2, IGKV2D-40, STX10, RN7SL851P, RBCK1, IER2,
RN7SL299P, R3HDML, WASF3-AS1, PLA2G2F, HSD17B1, NFXL1, C19orf73, MRPL44, WFIKKN1, ADAMTS5, RN7SL1, ZNF546, RNU6-1137P, KPNA5, POLR2I, PPFIA3, MARS1, FAM32A, TRABD2A, RNU4ATAC10P, RNU6-520P, MIR8485, MLLT11, KMO, TGFBR3L,
NIPAL1, ELF3-AS1, SNORA71E, JTB, KLRF1, KIF13B, ARNT, NT5DC1, MEX3D, MIR4285, RNU6ATAC17P, MIR1179, RN7SL37P, NANOS2, MGAT4B, UPK1A, CHIC2, FDFT1, APBB3, MIR6831, SRA1, EIF4EBP3, SLC35A4, LINC01220, MIR4472-2,
RAPGEFL1, INSM1, CHD4, OR2AK2, CNGA3, PLEKHG6, NSMCE2, SNUPN, IFI44L, TRIM17, DYNLT4, SPACDR, WASHC5, PRR5L, FITM2, SPTA1, RN7SL22P, RN7SKP16, ZNF200, TBCB, PTMS, COLGALT2, C1orf116, MIR4716, CREB3L3,
SQSTM1, GRAMD2A, RNVU1-3, GJE1, FAIM, S100A3, RN7SL466P, RNU6-784P, MIR5581, ARHGEF33, LINC01740, LONP2, SNORA60, PROM2, PPP1R35, RNA5S11, ZNRF1, SNORD63, FGFBP3, ERVK13-1, RNF187, RNU6-933P, TXLNG, CD27, ISOC2,
TUBB4B, S100A4, PSPN, LRRC8E, ODF1, ISG20, RNU1-132P, CDH3, SLURP1, SLITRK3, CRNN, NARF-AS1, LRTM3, TMEM82, RNA5SP278, RUFY3, LINC00582, UBE2Z, ELF3, BRF1, PFKFB2, APOA4, CS, ABCB10, WDR59,
RNU6-853P, APOA5, MIR1234, FAM120AOS, RN7SKP165, PCDHGA3, RN7SL329P, LPAR5, CA9, LIN9, RNU4-13P, MIR6849, MSC-AS1, MAP2K2, SMPD5, MRTFA, LINGO4, DNAJB13, DET1, LINC01143, RNU6-118P, CPLANE1, LINC01586, SNORA80A, EDF1,
RNA5SP463, MYOZ1, RNU6-58P, ARRDC2, ATF6, TMEM247, IFI44, SNORD63B, ZNF529-AS1, RNA5S10, JHY, DNM2, HIGD2A, LINC02901, PPP1R16B, PLIN1, DNAJC3-DT, DNAJC3, OCEL1, SPRR2G, UBAC2, OVOL3, UBAC2-AS1, LINC02257, NOP16,
MIR638, MIR3065, LINC01609, SNAPC2, SNORD126, UCP2, GLB1, SLC1A3, CA14, RN7SL672P, SBK2, LINC01731, PDCD5, PRRX2, ABCC11, FAM120A, CPXCR1, MIR657, RNA5SP386, SNORA70H, RNPEP, MIR6740, TMPPE, LINC02520, HSD17B4,
PTGR2, SAA4, ARHGEF39, LINC01743, RNU6-810P, ZNF358, LINC02237, SNX1, MIR3605, PRKAR1B, NPAS4, ITIH5, OR10X1, CIAO2A, RNU6-767P, FMC1, IRF2BP2, USP35, PLD6, OR2AJ1, FGD3, KCTD21, CENPF, SLC15A3, RNA5SP256,
ARL4D, PAN2, RTN2, EXOC3L2, ZNF706, TNFRSF1A, MALAT1, UBLCP1, CD200R1, TDRD5, IL23A, ZDHHC23, PEX6, TWF2, EVA1C, TSN, WDR38, CCDC194, ABCA7, NIFK, RNA5S9, RNA5SP194, DBF4B, MIR548AL, IQGAP3,
SNORD92, DNAAF5, RNU6-937P, LINC01653, RHOU, SNORA80D, B4GALT7, GTF2IRD2B, FCHO1, LUC7L2, ENOX1, C5orf52, SLC2A6, CD9, SOX30, TBC1D9B, TBC1D4, ATN1, BAK1, GCSH, C2orf72, RNU6-1113P, ESR1, MIR200CHG, METTL26,
PTP4A2, OVOL1-AS1, XRRA1, PGM2L1, SPCS2, RASA3, CACTIN-AS1, RN7SL67P, KATNB1, CCDC159, ZPR1, R3HDM4, PLK3, MIR200C, MCRIP2, FMC1-LUC7L2, NIPSNAP1, DTL, INTS7, TBXA2R, KLHL8, NACC1, FBLN7, OTUD1, SNORA79B,
RNU6-704P, LINC01341, PLA2G1B, RNU6-169P, RN7SL487P, GMEB1, ZDHHC13, MIR6780B, LINC01741, COMMD9, MIR141, HPD, SKOR1, ECM1, LINC00327, SLBP, NMRK1, SPRR2F, LMO2, TRMT1, EDC4, LPCAT3, CXCL13, RN7SL391P, DUSP16,
DHX30, ITPR3, CHST5, OSTF1, LINC01728, RNA5S8, EIF4EBP2, PARP10, GRIN3B, DRC7, RDH11, OSGEPL1, RNU6-101P, SLC25A34, H2AC25, H2BC26, MIR4666A, CD27-AS1, RNU6-486P, FKBP15, CCDC69, POM121L2, LINC01703, SPATC1, TAPBPL,
MCMDC2, SNRNP70, FKBP8, MIR4431, BTF3, ALKBH7, RAB3D, SLC31A1, MIR944, RNU6-993P, UBE2C, SERTAD3, GSX2, NR3C1, OSGEPL1-AS1, RPL36AL, RNU6-218P, POGLUT2, BIVM, ERCC5, HUNK-AS1, RNU6-80P, TMEM205, CCDC71, TOR4A,
CENPBD1P, APOC3, MGAT2, CRLF1, MIR1229, ZCWPW1, ITGBL1, PCDHGB1, GPR137B, MIR3122, MEPCE, STT3A, TRIM67, TMEM59L, INAVA, ZNF628, NAT14, SSC5D, PARP1, TACR2, RNU1-3, SLC39A1, IGDCC4, FCRL2, AKR7L,
RNF14, NGEF, SUMO2, NODAL, IGDCC3, MIR3940, ASXL1, PVALEF, TJAP1, RN7SL594P, RNU6-258P, MIR5010, ALAS1, RAB12, KRT6C, C1orf56, CTXN1, PRR12, IGKV1D-39, STT3A-AS1, RNA5SP461, ZNF436, PTCH2, MIR1278, CRPPA,
LINC01672, ACOT6, PSEN2, CREB3L4, TMEM268, POSTN, NDEL1, OLFM1, XAGE1B, RNA5S7, LMTK1, SLC45A1, SNX32, ERMAP, ACOT8, ZNF436-AS1, MEGF8, OVOL1, EIF2AK1, SVBP, CASC3, TBC1D22A, TRIM11, ZSWIM3, MIR6846,
RN7SL515P, USP19, SREK1IP1, OR6N1, CFAP298-TCP10L, PPP2R5D, GOLM1, SCARNA12, MAP3K3, RDUR, CWC27, ZC3H11D, CA11, PTGES, LINC00513, KISS1R, RNA5SP37, RLIG1, INPP5D, KRT5, RBM43, SLC25A2, LINC01821, RNA5SP78, NOSIP,
RN7SL121P, RN7SKP246, UQCR11, EDN1, RNA5SP190, EPPK1, MIR5692B, RNU6-384P, KCTD15, TRMT61B, CIB3, CD55, COASY, MIR6758, RNY1P16, CADM3, CPSF1, MIR5196, BCAM, AAAS, ZNF639, IL15, HECTD3, RNU6-1008P, EPHX1,
MOBP, LINC01970, COX7A1, MIR4759, QSOX1, PPM1M, MNX1-AS2, CCDC167, DSE, TSPYL4, LYPD2, LINC02150, SLC34A3, FBXL6, DRC4, RNU6-285P, ORAI2, SLC25A48-AS1, CHD1-DT, REG3G, RNA5S6, MYPOP, RN7SL708P, MIR1288, ATP5MGL,
POLR1A, PTCD3, MIR8085, CHD1, POU2AF2, PSMC4, G3BP1, UROD, LINC00566, RNU6-733P, RN7SKP150, SBK3, RNU6-240P, FUT2, RRAS, LRFN1, DBNDD1, MIR1266, OR2M3, LTC4S, OR2M7, TOR1B, MCHR1, TSPAN32, RN7SL251P,
ZBED6, TBC1D7, SNORA4, ERG, RNU6-180P, PRPF38A, C1orf50, AIMP2, LMF1, PARVG, HACD1, SPRYD3, RNA5SP40, ORC1, FOXK2, ACRBP, H2BW2, RIT1, PMS2, RAD51B, PRPS1, LYPLAL1-DT, RWDD2B, SNORA63, MRPL9,
P3H1, ZNF695, PCDHGA4, LYPLAL1, RNU6-41P, TMED9, ZBTB42, KLHDC8B, ZC3H11A, HAUS2, LRRC57, FRK, PHB2, SOX8, ZNF670-ZNF695, ZNF670, RPL35, SACS-AS1, ATOX1, RDH12, EMG1, ARPC5L, LY6K, C11orf21, PELI3
